Organism: Homo sapiens
Source: Harmonizome dataset PFOCR Pathway Figure Associations 2024
Set type: pathway
Association: protein-pathway associations extracted from figures in published literature
Measurement: association by literature curation

Genes (7):
RHEB, PTEN, EIF4E, PDK1, ELF3, RICTOR, MTOR

Gene set: PMC2784662__F1
mTOR Signaling Cascade (Pathway Figure Optical Character Recognition, )
Study: PMC2784662
Link: https://pfocr.wikipathways.org/figures/PMC2784662__F1.html
